Increased cerebral lipofuscin
Homo sapiens, Human Phenotype Ontology gene annotations

Lipofuscin (age pigment) is a brown-yellow, electron-dense, autofluorescent material that accumulates progressively over time in lysosomes of postmitotic cells, such as neurons and cardiac myocytes. This term pertains if there is an increase in the accumulation of lipofuscin (also known as autofluorescent lipoprotein) more than expected for the age of the patient.

Identifier: HP:0011813
Parent terms: is a Atrophy/Degeneration affecting the central nervous system
Child terms with annotated genes: Increased neuronal autofluorescent lipopigment (8); Increased extraneuronal autofluorescent lipopigment (2)

Genes with this phenotype in their diseases (2):
- PSAP (prosaposin): Gaucher disease due to saposin C deficiency (OMIM:610539)
- TARS2 (threonyl-tRNA synthetase 2, mitochondrial): combined oxidative phosphorylation defect type 21 (OMIM:615918, 1/1)

Further genes annotated to more specific terms (8):
CTSD, DNAJC5, CLN5, CLN8, TPP1, CLN3, CLN6, PPT1
